Bothnian type palmoplantar keratoderma
Rattus norvegicus, Alliance of Genome Resources disease annotations

A nonepidermolytic palmoplantar keratoderma characterized by a diffuse nonepidermolytic form of palmoplantar keratoderma where the affected areas take on a white, spongy appearance upon exposure to water that has material basis in heterozygous mutation in the AQP5 gene on chromosome 12q13.12.

Identifier: DOID:0111707
Synonyms: Diffuse Palmoplantar Keratoderma, Bothnian Type; PPKB
Parent terms: is a nonepidermolytic palmoplantar keratoderma; is a autosomal dominant disease; is a Diffuse Palmoplantar Keratoderma
Evidence codes: IEA electronic annotation

Associated genes (1):
- Aqp5 (aquaporin 5): implicated via orthology, IEA based on AQP5 (Hsa)
